Organism: Homo sapiens
Source: Enrichr library Rummagene transcription factors
Set type: gene sets mined from supplementary tables of open-access papers
Resource: https://rummagene.com/

Genes (38):
CXCR4 CYLD CYP19A1 CYP2A13 CYP2A6 CYP2A7 CYP2D6 CYP2D7 CYP3A5 DAXX DDR2 DENND1A DHFR DHFR2 DICER1 DLL3 DNMT3A DPYD DUSP2 EGFR EML4 EP300 EPAS1 EPCAM EPHA2
EPHA3 EPHA5 EPHB2 ERBB3 ERBB4 ERCC1 ERCC2 ERCC3 ERCC4 ERCC5 ESR1 ETV1 ETV4

Gene set: PMC9054482-1498053.f1.docx-3-CUX1 CUX1
Study: PMC9054482
